Gene set: hemocyte migration (GO:0035099)
Species: Drosophila melanogaster
Database: FlyEnrichr library GO Biological Process 2018
Set type: genes annotated to a Gene Ontology biological process

Genes (19):
Cdc42 chb if Mtl mys PDZ-GEF Pvf1 Pvf2 Pvf3 Pvr Rac1 Rac2 Rap1 Ras85D Rho1 RhoL shg sn spas
